# amino acid:proton symporter activity

Organism: Rattus norvegicus
Source: Gene Ontology annotations
Aspect: molecular function
Evidence codes: IBA biological aspect of ancestor; IDA direct assay; IEA electronic annotation; ISO sequence orthology; ISS sequence or structural similarity

Enables the transfer of a solute or solutes from one side of a membrane to the other according to the reaction: amino acid(out) + H+(out) = amino acid(in) + H+(in).

Genes annotated directly (5):
- Slc25a18 (solute carrier family 25 member 18): enables, ISS; ISO
- Slc25a22 (solute carrier family 25 member 22): enables, IEA; ISO
- Slc36a1 (solute carrier family 36 member 1): enables, IDA PMID:12598615; IBA; IEA; ISO
- Slc36a2 (solute carrier family 36 member 2): enables, IDA (has input glycine zwitterion; has input L-alanine zwitterion; has input beta-alanine zwitterion; has input L-serine zwitterion) PMID:12727219; ISS (has input glycine zwitterion); IBA; ISO
- Slc36a3 (solute carrier family 36, member 3): enables, IBA

Identifier: GO:0005280
Synonyms: hydrogen:amino acid symporter activity
Parent terms: is a amino acid:monoatomic cation symporter activity; is a solute:proton symporter activity
Child terms with annotated genes: proline:proton symporter activity (2); gamma-aminobutyric acid:proton symporter activity (2)
